Gene set: activin complex
Species: Homo sapiens
Database: Harmonizome dataset COMPARTMENTS Curated Protein Localization Evidence Scores
Description: A nonsteroidal regulator, composed of two covalently linked inhibin beta subunits, inhibin beta-A and inhibin beta-B (sometimes known as activin beta or activin/inhibin beta). There are three forms of activin complex, activin A, which is composed of 2 inhibin beta-A subunits, activin B, which is composed of 2 inhibin beta-B subunits, and activin AB, which is composed of an inhibin beta-A and an inhibin beta-B subunit. (Gene Ontology, GO_0048180)
Set type: cellular component
Association: protein-cellular component associations by integrating evidence from manual literature curation
Measurement: association by literature curation

Genes (1):
- INHBA (inhibin subunit beta A)
